HLF LIVER
Homo sapiens, Enrichr library Cancer Cell Line Encyclopedia

Set type: genes highly expressed in a cancer cell line relative to other lines
Resource: https://portals.broadinstitute.org/ccle/home

Genes (88):
- ADGRE1 (adhesion G protein-coupled receptor E1)
- AJAP1 (adherens junctions associated protein 1)
- AKNAD1 (AKNA domain containing 1)
- ARL10 (ARF like GTPase 10)
- ARL5B (ARF like GTPase 5B)
- ASB5 (ankyrin repeat and SOCS box containing 5)
- BMP5 (bone morphogenetic protein 5)
- BTG4 (BTG anti-proliferation factor 4)
- C5orf58 (chromosome 5 open reading frame 58)
- CARD18 (caspase recruitment domain family member 18)
- CCDC148 (coiled-coil domain containing 148)
- CCDC198 (coiled-coil domain containing 198)
- CEP250 (centrosomal protein 250)
- CFLAR-AS1 (CFLAR antisense RNA 1)
- COX7B2 (cytochrome c oxidase subunit 7B2)
- CRYBA1 (crystallin beta A1)
- CSDC2 (cold shock domain containing C2)
- DCAF4L2 (DDB1 and CUL4 associated factor 4 like 2)
- DSCR8 (Down syndrome critical region 8)
- EFHB (EF-hand domain family member B)
- ELMOD1 (ELMO domain containing 1)
- FBXL21P (F-box and leucine rich repeat protein 21, pseudogene)
- FGF1 (fibroblast growth factor 1)
- FILIP1 (filamin A interacting protein 1)
- FLJ35024
- FLJ45513 (uncharacterized LOC729220)
- FMR1NB (FMR1 neighbor)
- GAGE1 (G antigen 1)
- IL1RAPL1 (interleukin 1 receptor accessory protein like 1)
- LECT2 (leukocyte cell derived chemotaxin 2)
- LINC00189 (long independently transcribed non-coding RNA 189)
- LINC00470 (long independently transcribed non-coding RNA 470)
- LOC100130938
- LOC100505562
- LOC100506272
- LOC100507193
- LOC151760 (putative uncharacterized protein LOC151760)
- LOC339975 (uncharacterized LOC339975)
- LOC400655
- LOC441601
- LOC541472
- LOC643783
- LRRC46 (leucine rich repeat containing 46)
- LRRC63 (leucine rich repeat containing 63)
- LVRN (laeverin)
- MAEA (macrophage erythroblast attacher, E3 ubiquitin ligase)
- MAGEC2 (MAGE family member C2)
- MAMDC2 (MAM domain containing 2)
- MAT1A (methionine adenosyltransferase 1A)
- MGARP (mitochondria localized glutamic acid rich protein)
- MGC45800
- NAA11 (N-alpha-acetyltransferase 11, NatA catalytic subunit)
- NF2 (NF2, moesin-ezrin-radixin like (MERLIN) tumor suppressor)
- NOCT (nocturnin)
- NPFFR2 (neuropeptide FF receptor 2)
- OLAH (oleoyl-ACP hydrolase)
- PASD1 (PAS domain containing repressor 1)
- PCDHB3 (protocadherin beta 3)
- PCDHB8 (protocadherin beta 8)
- PFDN1 (prefoldin subunit 1)
- PICSAR (P38 inhibited cutaneous squamous cell carcinoma associated lincRNA)
- POFUT4 (protein O-fucosyltransferase 4)
- PPME1 (protein phosphatase methylesterase 1)
- PPP4R3C (protein phosphatase 4 regulatory subunit 3C)
- PXDNL (peroxidasin like)
- RAD21L1 (RAD21 cohesin complex component like 1)
- REDIC1 (regulator of DNA class I crossover intermediates 1)
- RNF17 (ring finger protein 17)
- SAGE1 (sarcoma antigen 1)
- SLC25A21 (solute carrier family 25 member 21)
- SLC30A8 (solute carrier family 30 member 8)
- SPANXA2-OT1 (SPANXA2 overlapping transcript 1)
- SPATA31D1 (SPATA31 subfamily D member 1)
- SPATA4 (spermatogenesis associated 4)
- SSX1 (SSX family member 1)
- SULT1C4 (sulfotransferase family 1C member 4)
- TCF21 (transcription factor 21)
- TFDP3 (transcription factor Dp family member 3)
- TLR6 (toll like receptor 6)
- TRIM58 (tripartite motif containing 58)
- TUBA3C (tubulin alpha 3c)
- UBE2K (ubiquitin conjugating enzyme E2 K)
- VSTM1 (V-set and transmembrane domain containing 1)
- WFDC21P (WAP four-disulfide core domain 21, pseudogene)
- ZBED11 (zinc finger BED-type containing 11)
- ZC3HAV1L (ZC3HAV1 like)
- ZNF470 (zinc finger protein 470)
- ZNF766 (zinc finger protein 766)
